TFAP2A (transcription factor AP-2 alpha)
Homo sapiens, ChEA3 tissue library, liver

Content: genes co-expressed with the factor in samples of this tissue

Co-expressed genes (299):
TMEM63C, CYP4Z2P, PROB1, FGF7P1, LMX1B, PHF12, ALDH3B2, MLLT6, ERBB2, TPO, LLNLR-304A6.2, SSH2, CDK12, FBXL20, BLTP2, RP11-578F21.4, RP11-483E23.2, ANKRD30A, PDZD2, NXPH1, RP11-560O20.1, RP11-2G17.1, GPR179, IKBKB, RSKR,
RP11-184J23.2, GIT1, ZMAT4, ANKRD30B, RAB6C, TRAF4, PIP4K2B, KB-1562D12.2, ELAPOR1, NUP155, GOLGA8F, GRAMD4P8, PROCA1, MED1, PKNOX2, ARHGAP40, KMT2D, IRX5, NUFIP2, MUC6, N4BP3, PCGF2, MTCYBP28, SUSD2, INPP5J,
CPLANE1, RP11-346M5.1, SEPHS1P1, GNRHR2, MTCL2, GRIK1, ZNF209P, OR2W6P, VN1R53P, CELSR1, CTD-2046J7.1, ITIH6, PBX1, SYNE2, POTEI, CFAP53P1, AC012513.4, RPS20P22, SPDEF, FAM222B, SUPT6H, CFAP54, FTO, AC006449.1, AC006449.2,
ORC4, TMEM212, DROSHA, HNRNPA1P14, LA16C-431H6.6, LASP1, GATA3, OR52X1P, C4orf36, CAPN13, HERC2P8, KRT18P47, HERC2P5, NEDD4, C1QBPP2, ACBD7, OR4K12P, ZNF98, RP11-97N10.1, KRTAP4-16, ARFGEF3, RASEF, CELSR2, IRGM, POLR2J3,
TRPS1, TBC1D8B, RP11-497H16.5, RAD9A, HLA-V, ABCC12, STARD3, ZNF552, SLC25A39P1, XKR9, ASB3, ZNF91, CASZ1, SRCAP, RP11-64C12.7, PGAP3, ESR2, ZNF609, MLPH, SPC25, ODF2L, RP11-153M7.3, NLK, GSG1, GREB1,
OR2W2P, BTG3P1, ATAD5, SPDYE16, TULP4, KLF8, RUNX1, NSD3, SYCP2, ASTN2, PROM2, DPRXP4, CLSTN2, MYO18A, TMEM161BP1, KAT6A, ZNF587, CYSLTR1, WDPCP, GALNT6, OPHN1, FGFR1, RP11-823P9.3, ZNF814, PARP15,
KLHL33, HMGN1P36, SLC4A8, GOSR1, SIPA1L3, RP11-747H7.1, MNMIP1, MTND5P19, NUTM2B, ZNF793, POM121L6P, HOXC8, RP11-402K9.1, PCDHB9, HID1, YJEFN3, SRCIN1, EHMT1, NBEAL2, AFF3, PATJ, RP11-124L9.2, ZBTB25, RP11-124L9.1, FSIP2,
TTC6, GLRA3, SPDYE3, ABCC11, ZNF431, MUC1, PIK3R3, RP11-434D2.9, PRR12, KRTAP12-4, PRRC2A, TAOK1, SLC35E2B, RERE, WNK4, PRR36, WDR70, WSB1, EFS, POLN, ATP8A2P1, C1orf159, ARHGAP8, ZNF107, RP11-311D14.1,
FAM241A, POMT2, DIP2A, RP11-274B21.2, AC007040.11, GRPR, ZNF385A, SLC9A4, MYO6, MARK2, YLPM1, AKAP5, GYG2P1, NUMA1, ARID1A, ST6GALNAC2, AC004813.1, CEP126, HCAR1, SLC35E3, MUC16, RP11-82O19.2, LINC03042, SETD1B, PEX26,
MBD6, POLR2A, TFAP2B, MIPOL1, SPACA6, IZUMO2, PRLR, RP11-797H7.1, ARHGAP32, RP11-684B2.5, TEFM, COL28A1, OFD1P17, PROSER3, ATP9B, CYTH2, SPTLC2, PCDHGA5, TNRC18P1, ANKMY1, RP11-114M1.3, TMEM268, PHKBP1, ZNF785, FRMPD3,
TCTN1, TLE3, RP11-1023L17.2, MTND5P24, RP5-996D20.3, BCL2, AC017081.1, AC017081.3, KPNA5, SEMA4C, RP13-213K19.1, C3orf52, CBFA2T2, SLC2A11, MTND5P30, PRRC2B, RP1-272E8.2, NBPF6, WASH5P, CYB5R5, HNRNPA3P11, MTND5P18, RP11-436M15.1, SERTAD4, CRLF3,
SFT2D2, FABP5P14, FAM227A, SIDT1, SPDYE2, TBC1D3P5, GRB7, MXRA5, CARMIL1, RP11-47G4.1, SLC15A2, TBC1D9, HTN1, ZNF135, ZC3H14, ZNF554, RET, MAPT, IGF1R, PGR, FAM220BP, SOCS7, GAMTP2, NBPF4
